Keratinocyte Skin Human
Homo sapiens, Enrichr library CellMarker 2024

Set type: marker genes of a cell type
Resource: http://bio-bigdata.hrbmu.edu.cn/CellMarker/

Genes (15):
- FASN (fatty acid synthase)
- TFRC (transferrin receptor)
- UBE2C (ubiquitin conjugating enzyme E2 C)
- SPRR2A (small proline rich protein 2A)
- KRT15 (keratin 15)
- HOXB2 (homeobox B2)
- DEFB1 (defensin beta 1)
- KRT1 (keratin 1)
- CD44 (CD44 molecule (IN blood group))
- GJB2 (gap junction protein beta 2)
- KRT19 (keratin 19)
- KRT2 (keratin 2)
- KRT7 (keratin 7)
- KRT5 (keratin 5)
- KRT14 (keratin 14)
